# sulfate adenylyltransferase (ATP) activity

Organism: Candida albicans SC5314
Source: Gene Ontology annotations
Aspect: molecular function
Evidence codes: IBA biological aspect of ancestor; ISS sequence or structural similarity

Catalysis of the reaction: sulfate + ATP + H+ = adenosine 5'-phosphosulfate + diphosphate.

Genes annotated directly (1):
- MET3 (sulfate adenylyltransferase): enables, ISS PMID:10564518; IBA

Identifier: GO:0004781
Synonyms: ATP:sulfate adenylyltransferase activity; sulphate adenylyltransferase (ATP) activity
Parent terms: is a sulfate adenylyltransferase activity
